Structure: vMP2 neuron
Species: Drosophila melanogaster
Database: Alliance of Genome Resources curated wild-type expression
Description: Primary neuron that differentiates from neuroblast MP2 and projects anteriorly (Thomas et al., 1984). In the embryo it extends across segment boundaries and pioneers the vMP2 tract (Thomas et al., 1984; Schmid et al., 1999).
Identifier: FBbt:00001603
Parent terms: is a ectodermal derivative; is a primary neuron; is a CNS neuron

Genes expressed here (11):
- ac (achaete): (embryonic stage, in situ reporter) PMID:17457927
- B52 (B52): (embryonic stage 17, RNA in situ) PMID:27725692
- Fas2 (Fasciclin 2): (embryonic stage 13, immunohistochemistry) PMID:1913818; (embryonic stage 13, in situ reporter) PMID:1913818
- fkh (fork head): (embryonic stage 14, in situ reporter) PMID:17239821; (embryonic stage 13, in situ reporter) PMID:17239821; 5 more
- ftz (fushi tarazu): (embryonic stage 11, immunohistochemistry) PMID:2892267; (embryonic stage 16, in situ reporter) PMID:20040486; 2 more
- futsch (futsch): (embryonic stage 11, immunohistochemistry) PMID:10839355; (embryonic stage, protein expression) PMID:11793359
- Hey (Hairy/E(spl)-related with YRPW motif): (embryonic stage 12, immunohistochemistry) PMID:20040486; (embryonic stage 13, immunohistochemistry) PMID:20040486
- Hsp23 (Heat shock protein 23): (embryonic stage 13, immunohistochemistry) PMID:14617383; (embryonic stage 13, RNA in situ) PMID:14617383; 1 more
- N (Notch): (embryonic stage 13, immunohistochemistry) PMID:21447553
- robo1 (roundabout 1): (embryonic stage 13, immunohistochemistry) PMID:9458045; (embryonic stage 14, immunohistochemistry) PMID:9458045; 4 more
- vn (vein): (embryonic stage 11, RNA in situ) PMID:11709188; (embryonic stage 11, immunohistochemistry) PMID:11709188; 2 more
